# PMC5884424-NIHMS74384-supplement-Supplementary Table 8.Xlsx-Deg MLP Vs CMP up-Unnamed 0

Organism: Homo sapiens
Source: Enrichr library Rummagene signatures
Set type: gene sets mined from supplementary tables of open-access papers
Resource: https://rummagene.com/

Labelled up (332):
ABCA13 ABCA6 ABCG2 ACAP1 ACY3 ADA ADD1 ADGRE2 ADGRE5 ADGRG3 ADTRP AFF1 AFF3 AIF1 AKAP13 AMPH ANKRD11 ANKRD26 ANKRD44 ANKS3 ANXA3 AP2A2 ARAP2 ARG1 ARHGAP25
ARHGAP27 ARNT2 ARRB2 ATF7IP2 ATM ATP10A BAALC BAZ2A BCL10 BCL6 BMF BTG1 C2CD2L C5AR1 CAMK2G CARD19 CBX4 CBX7 CCDC6 CCDC85C CCDC88B CCDC9B CCL4 CCL4L1 CCL4L2
CCR7 CCR9 CD22 CD34 CD52 CD53 CD6 CD74 CD99 CDH9 CDYL CHD3 CIRBP CIRSR CLNK CMC2 CNOT1 CNTNAP1 CNTNAP2 COBLL1 CSGALNACT1 CSK CSN1S1 CSRNP1 CWC15
CXCL10 CXCL16 CXCR4 CXXC5 CYFIP2 CYTH1 CYTH4 DDAH2 DDX17 DDX6 DENND6B DHFR DHFR2 DIP2B DNAH1 DNASE1 DOCK10 DUSP1 DUSP4 DYNLL2 DYRK2 EFCAB3 ELAVL4 ELK1 ELP5
EMP1 EVL EZH1 FAM222B FAT3 FBRS FBXO38 FDFT1 FFAR1 FFAR2 FKBP15 FOSB GARRE1 GFOD1 GLG1 GNA12 GNAI2 GNAS GNG11 GON4L GSTP1 HCST HES1 HHLA1 HIVEP3
HLA-DMB HLA-DQB1 HLA-DQB2 HLX HNRNPUL1 HOXA5 IDS IER2 IFNG IGF1R IGF2BP2 IGF2R IKZF1 IL16 IL6R IL7R INO80 IQGAP2 IRF1 IRF8 ITGAL ITM2C ITPR1 JAML JARID2
JCHAIN JUNB JUND KCNMB1 KDM2A KIAA2013 KLF13 KLF6 LCK LDLRAD4 LGMN LGSN LILRA1 LILRA2 LILRA3 LILRA4 LILRA6 LILRB1 LILRB2 LILRB5 LIMS2 LPIN1 LRCH1 LSAMP LSP1
LST1 LTB LTB4R LUC7L3 LY86 LY96 MACF1 MAML2 MAN1A2 MAP2K1 MAP3K11 MAPKBP1 MB MBD6 MDGA2 MED13L MEF2C MEF2D MEX3C MIDN MINAR1 MLLT6 MME MN1 MNT
MPHOSPH8 MPZL2 MRPL55 MSR1 MVK MZB1 NCALD NCOA7 NEGR1 NFKBIA NHSL2 NIBAN3 NKIRAS1 NOTCH3 NPTX2 NYNRIN OCIAD2 OSTN PACSIN1 PALLD PANX1 PATJ PDE7A PDE9A PDLIM2
PER1 PFKFB2 PHKA2 PIM3 PLEKHA2 PLPPR2 PLXNA2 PLXND1 PPP1R18 PRKCB PRSS1 PRSS2 PRSS3 PRSS3P2 PTGER4 RAB11FIP4 RAB31 RAB4B RAPGEF1 RASSF5 RBM17 RBM38 RBPMS REN RERE
RNF213 RNF220 RPS6KA2 RSPH4A RUNX3 RXFP1 SACK1G SATB1 SCN3A SDE2 SEC62 SECISBP2 SENP3 SEPTIN9 SETD1B SETD7 SH2D3C SLC13A4 SLC2A5 SLC35E1 SLC38A1 SLC43A2 SLC4A4 SLC60A1 SLC8A1
SLITRK5 SMAGP SMIM3 SNAI1 SON SOX4 SPECC1 SPINK2 SPNS3 SPON1 SSBP3 SSH2 ST3GAL1 STARD9 STAT6 STK4 SYK SYN3 TBX19 TCF4 TCF7 TENM1 THBS3 THNSL1 TLE5
TNFAIP2 TNFAIP3 TNFRSF1B TNS3 TOB1 TOX2 TP53I11 TRIOBP TRPS1 TSC22D1 TSC22D3 TTC13 TXNIP TYROBP UMODL1 USF2 USP36 VAMP2 VPS13D VSIR WASF2 WHAMM XIRP2 YTHDF1 YY1AP1
ZBTB18 ZFP36L1 ZNF444 ZNF683 ZNF703 ZSWIM8 ZYX

Study: PMC5884424
